Organism: Mus musculus
Source: Mouse Genome Informatics, Mammalian Phenotype annotations of single-gene genotypes

Genes whose perturbation gives this phenotype (5):
- Gbx2 (gastrulation brain homeobox 2): Gbx2<tm1.1Mrt>/Gbx2<tm1.1Mrt> PMID:15829521
- Slc26a4 (solute carrier family 26, member 4): Slc26a4<pdsm>/Slc26a4<pdsm>
- Pax2 (paired box 2): Pax2<tm1Pgr>/Pax2<tm1Pgr> PMID:8951055; Pax2<tm1Cjt>/Pax2<tm1Cjt> PMID:11804780; Pax2<tm1Pgr>/Pax2<tm1Pgr> PMID:15242798; 1 more
- Hoxa1 (homeobox A1): Hoxa1<tm1Ipc>/Hoxa1<tm1Ipc> PMID:11528388
- Adgrv1 (adhesion G protein-coupled receptor V1): Adgrv1<tm2Msat>/Adgrv1<tm2Msat> PMID:17295842

Phenotype: absent cochlear ganglion
absence of the group of nerve cell bodies that conveys auditory sensation from the organ of Corti to the hindbrain and resides on the cochlear part of the vestibulocochlear nerve (eighth cranial nerve)
Identifier: MP:0003146
Synonyms: absent cochlear ganglia; absent spiral ganglion
Parent terms: is a abnormal cochlear ganglion morphology
